# Clopidogrel Metabolism Pathway

Organism: Homo sapiens
Source: PathWhiz, Enrichment Map gene sets

Genes (9):
CYP2C19, P2RY12, ABCB1, CYP1A2, PON1, CYP2C9, CYP3A5, CYP2B6, CYP3A4

Identifier: PW000586
